microRNA set: p75NTR recruits signalling complexes
Species: Homo sapiens
Database: miEAA, miRPathDB Reactome mature

microRNAs (16):
hsa-miR-301b-3p, hsa-miR-651-3p, hsa-miR-4295, hsa-miR-3666, hsa-miR-6730-5p, hsa-miR-6745, hsa-miR-301a-3p, hsa-miR-146b-5p, hsa-miR-363-5p, hsa-miR-653-5p, hsa-miR-130a-3p, hsa-miR-488-3p, hsa-miR-6716-5p, hsa-miR-454-3p, hsa-miR-146a-5p, hsa-miR-130b-3p
